IKBKB (inhibitor of nuclear factor kappa B kinase subunit beta)
Homo sapiens, KEA3, ARCHS4.coexp library

Content: genes co-expressed with the kinase across public RNA-seq samples

Co-expressed genes (300):
DOK3, FAM78A, TAP2, THEMIS2, ENGASE, ARHGAP4, NCF2, IL6R, PTPN6, ST3GAL1, HLA-B, ARHGEF1, WDFY4, MPEG1, ARHGAP30, NLRC3, ETS1, ATG16L2, KLF13, RASSF2, TEPSIN, DPEP2, WASH5P, TRABD, FLI1,
SRRM2, SLC12A9, NFAM1, ADGRE5, ATM, SP110, GAK, TLN1, GRK2, ALOX5, LRCH4, GIMAP8, NADK, APOBR, PSD4, MYO1F, MX2, MLLT6, TXNIP, DENND4B, XPO6, FGD2, PLEKHA2, UNC13D, ZAP70,
MED15, PIK3R5, SH3BP2, TGFB1, JAML, USF2, IL4R, ICAM3, VASP, NCF4, SIPA1, SH3BP1, FAM193B, MBNL1, PRKD2, FMNL1, ARHGAP45, MCL1, HDAC7, SSH2, RAC2, MICAL1, TRANK1, KMT2D, HEXD,
ARHGAP9, LRRC25, CARMIL2, PSTPIP1, CYTH1, IKZF1, DENND3, CFP, TYMP, ATP2A3, RASGRP4, TBC1D2B, IRF5, CARD11, PRKCD, HLA-A, MLXIP, DGKD, NUDT22, MAP3K3, RASGRP2, ITGB2, CIITA, SMAP2, TYK2,
TNFRSF1B, WAS, GSDMD, LIMD1, ADCY7, CFLAR, CYTH4, SHKBP1, ARHGEF2, SYTL1, CTSS, MVP, TMEM259, RASAL3, HCLS1, UBA7, LYN, CORO1A, MAP3K11, RELL1, PTK2B, SYNE3, CIRBP, TRIM22, RASA3,
ATG4D, MYO15B, RPS6KA1, CCDC88C, JMJD7-PLA2G4B, CORO7, EML3, LILRB2, DDX17, EVL, LGALS9, TFEB, GMIP, PTAFR, WDTC1, NLRP1, HDAC10, ABTB1, PPM1M, LCP1, ACTR2, STAT5B, CD37, CSK, FRG2,
IL17RA, ABHD17A, ITGA4, CARD8, HCK, FCGR2C, CCDC88B, GRK6, INPP5D, TNFRSF10A, TBC1D10C, ARHGAP27, RCSD1, SPCS2P1, SIRPB2, FBRS, DEF6, RNF166, FYB1, NLRC5, TUBGCP6, DOCK2, APOL6, EHBP1L1, TLR8,
KIR2DL3, IL16, ZNF276, FGD3, STAT6, TEP1, EYS, CYBA, CASP8, ITGAX, RAPGEF1, PGGHG, RIN3, LIMD2, DOCK10, PPP1R18, EVI2B, PPM1F, LAPTM5, MATK, SF1, TNFRSF14, CLEC7A, MYO1G, SUN2,
AHSA2P, NBEAL2, FAM53B, RASSF5, AKAP17A, TCIRG1, PARP10, CLASRP, PARVG, SEMA4D, WIPF1, CDC14A, ANXA11, POLD4, SAP25, ACAP1, PHF11, LY75, BTN3A1, SNRNP70, NOP53, RBL2, FNBP1, SPI1, KLF2,
TMC6, CSF2RB, ANAPC2, PBXIP1, PREX1, ADAM8, TAGAP, KMT2B, HLA-E, GNAI2, SPN, PIK3CD, SASH3, DNM2, MOB3A, LCP2, SBNO2, AKNA, ABCA7, GPSM3, GVINP1, HLA-C, CTDSP1, ARRB2, FCMR,
EFHD2, TRAF3IP3, PTPRJ, NCF1C, RNF213, MYO9B, CD53, APBB1IP, RILPL2, LSP1, PACS1, SLC12A6, TAP1, DGKZ, ZBTB7B, STK10, PLCB2, SYK, SRSF4, IL10RA, STAT2, NAIP, DENND1C, FGR, OR5J1P,
CCDC69, CD4, TMC8, MAN2C1, DOCK8, ARAP1, PTPRC, TCF7, ITGAL, ST3GAL1P1, PLEKHM1P1, ARHGAP25, RSRP1, OGFR, LENG8, ANKRD13D, NFKB2, PILRB, RIPOR2, SELL, TOMM20P2, MAN2B1, TMEM63A, ADGRE2, ZSWIM8
